GO term: ciliary basal body organization
Species: Danio rerio
Database: Gene Ontology annotations
Description: A process that is carried out at the cellular level which results in the assembly, arrangement of constituent parts, or disassembly of a ciliary basal body, a short cylindrical array of microtubules and associated proteins found at the base of a eukaryotic cilium (also called flagellum).
Identifier: GO:0032053
Parent terms: is a microtubule organizing center organization; is a cilium organization
Aspect: biological process
Evidence codes: IBA biological aspect of ancestor; ISS sequence or structural similarity

Genes annotated directly (2):
- dzip1 (DAZ interacting zinc finger protein 1): involved in, ISS
- rttn (rotatin): involved in, IBA
